# eye photoreceptor cell differentiation

Organism: Danio rerio
Source: ZFIN single-gene phenotypes, by affected structure or process
Aspect: biological process

The process in which a relatively unspecialized cell acquires the specialized features of a photoreceptor cell, as found in the eye, the primary visual organ of most organisms.

Genes whose perturbation gives this phenotype (3):
- id2a (inhibitor of DNA binding 2a): (decreased process quality) WT + MO1-id2a ZDB-PUB-120928-17
- irx1a (iroquois homeobox 1a): (disrupted) WT + MO2-irx1a ZDB-PUB-060210-6; (disrupted) WT + MO3-irx1a ZDB-PUB-060210-6
- slbp (stem-loop histone mRNA binding protein): (delayed) slbp<rw440/rw440>; rw021Tg ZDB-PUB-140812-8; (delayed) slbp<rw440/rw440> ZDB-PUB-140812-8

Further genes annotated to more specific terms (23):
ahi1, alcama, atxn7, chd7, cplx4a, dnmt1, dnmt3bb.2, egr1, hes4, hmx1, ift70, insm1a, irx7, nek2, nr2e3, pard3ab, pdzd7a, prkci, rab11fip4a, rp2, rpgrb, rpgrip1, rx1

Identifier: GO:0001754
Parent terms: is a photoreceptor cell differentiation; part of eye morphogenesis
Child terms with annotated genes: eye photoreceptor cell development (9); eye photoreceptor cell fate commitment (1); camera-type eye photoreceptor cell differentiation (23)
